Disease: Thrombosis
Species: Homo sapiens
Database: Comparative Toxicogenomics Database
Identifier: MESH:D013927

Marker or mechanism genes (41):
- PODXL (podocalyxin like): PMID 22016802
- HGF (hepatocyte growth factor): PMID 15367830
- FLT3 (fms related receptor tyrosine kinase 3): PMID 16932337
- PTGER3 (prostaglandin E receptor 3): PMID 17242161
- P2RY1 (purinergic receptor P2Y1): PMID 17334511
- GAS6 (growth arrest specific 6): PMID 11175853, 15130911, 15733062, 16564713
- F3 (coagulation factor III, tissue factor): PMID 11858183, 25339356
- EPO (erythropoietin): PMID 14979412, 25013951
- PROS1 (protein S): PMID 10706858, 11132655
- PLAT (plasminogen activator, tissue type): PMID 12677255, 19348381, 2123154, 22352330
- TYRO3 (TYRO3 protein tyrosine kinase): PMID 15733062
- BCRP3 (BCR pseudogene 3): PMID 16932337
- VWF (von Willebrand factor): PMID 22352330, 3875694
- FUT4 (fucosyltransferase 4): PMID 16932337
- SERPINC1 (serpin family C member 1): PMID 11132655, 2133253, 6889048, 8967151
- CYP2C19 (cytochrome P450 family 2 subfamily C member 19): PMID 20978260
- PDE3A (phosphodiesterase 3A): PMID 17482796
- F5 (coagulation factor V): PMID 11132655, 9164807
- CRP (C-reactive protein): PMID 16931792
- P2RY12 (purinergic receptor P2Y12): PMID 17334511
- AGT (angiotensinogen): PMID 11881036, 21501650
- MERTK (MER proto-oncogene, tyrosine kinase): PMID 15130911
- CD2 (CD2 molecule): PMID 16932337
- F9 (coagulation factor IX): PMID 1279834
- FGA (fibrinogen alpha chain): PMID 8473507
- VKORC1 (vitamin K epoxide reductase complex subunit 1): PMID 29581108
- FCGR2A (Fc gamma receptor IIa): PMID 11588041
- GUCY1A1 (guanylate cyclase 1 soluble subunit alpha 1): PMID 24213632
- KLKB1 (kallikrein B1): PMID 25339356
- CYP3A5 (cytochrome P450 family 3 subfamily A member 5): PMID 16754899
- PTGS2 (prostaglandin-endoperoxide synthase 2): PMID 20350286
- PF4 (platelet factor 4): PMID 11588041, 15795722, 8282825, 9446652
- PROC (protein C, inactivator of coagulation factors Va and VIIIa): PMID 11132655, 18376272, 8967151, 9164807
- SELP (selectin P): PMID 10544909
- BDKRB2 (bradykinin receptor B2): PMID 16514058
- SERPINE1 (serpin family E member 1): PMID 12677255, 22352330
- TNF (tumor necrosis factor): PMID 19691487
- F2 (coagulation factor II, thrombin): PMID 10064001, 11132655, 1279834, 17245631
- F10 (coagulation factor X): PMID 1279834
- GP1BA (glycoprotein Ib platelet subunit alpha): PMID 17334511
- THBD (thrombomodulin): PMID 11132655, 11518727

Therapeutic target genes (8):
- PLAT (plasminogen activator, tissue type): PMID 12677255, 19348381, 2123154, 22352330
- AGT (angiotensinogen): PMID 11881036, 21501650
- PLAU (plasminogen activator, urokinase): PMID 12830724, 2106299, 2133253, 2795766, 4884574
- MAS1 (MAS1 proto-oncogene, G protein-coupled receptor): PMID 25339356
- SIRT1 (sirtuin 1): PMID 25339356
- SERPINC1 (serpin family C member 1): PMID 11132655, 2133253, 6889048, 8967151
- HMOX1 (heme oxygenase 1): PMID 19168058
- KLF4 (KLF transcription factor 4): PMID 25339356
